Organism: Homo sapiens
Source: Probes & Drugs

Targets (4):
- CTSS (cathepsin S): biochemical pActivity 4.6
- CTSB (cathepsin B): covalent; biochemical pActivity 4.82
- CTSL (cathepsin L): covalent; biochemical pActivity 5.4
- CTSK (cathepsin K): covalent; biochemical pActivity 5.79

Compound: CYANO-PYRROLIDINE
